Organism: Homo sapiens
Source: miEAA, miRPathDB GO Molecular function mature

microRNAs (5):
hsa-miR-125a-5p, hsa-miR-140-5p, hsa-miR-22-3p, hsa-miR-34a-5p, hsa-miR-675-5p

microRNA set: NAD-dependent protein deacetylase activity
